Compound: PMID23147077C10
Species: Homo sapiens
Database: Probes & Drugs

Targets (9):
- CDK2 (cyclin dependent kinase 2): biochemical pActivity 6.8
- PRKAA1 (protein kinase AMP-activated catalytic subunit alpha 1): biochemical pActivity 4.86
- RET (ret proto-oncogene): biochemical pActivity 4.94
- GSK3B (glycogen synthase kinase 3 beta): biochemical pActivity 6.08
- MAP3K5 (mitogen-activated protein kinase kinase kinase 5): inhibitor; biochemical pActivity 8.0; cellular pActivity 7.85
- MERTK (MER proto-oncogene, tyrosine kinase): biochemical pActivity 5.19
- ROCK1 (Rho associated coiled-coil containing protein kinase 1): biochemical pActivity 5.31
- ITK (IL2 inducible T cell kinase): biochemical pActivity 5.26
- MAP3K6 (mitogen-activated protein kinase kinase kinase 6): inhibitor; biochemical pActivity 6.29
